Organism: Homo sapiens
Source: miEAA, GO Annotations indirect mature

microRNAs (10):
- hsa-miR-181a-5p
- hsa-miR-181b-5p
- hsa-miR-181c-5p
- hsa-miR-181d-5p
- hsa-miR-4262
- hsa-miR-4272
- hsa-miR-543
- hsa-miR-548at-5p
- hsa-miR-7109-3p
- hsa-miR-9-3p

microRNA set: efferent axon development in a lateral line nerve (GO:0048894)
